Organism: Homo sapiens
Source: Enrichr library Virus-Host PPI P-HIPSTer 2020
Set type: human proteins that interact, or are predicted to interact, with a virus or viral protein
Resource: http://phipster.org/

Genes (27):
ADRB2, APP, ATP1B1, BAG3, BRCA1, CHRM3, CTNNB1, EP300, GRB2, HSPA4, MRGPRF, OR1E1, OR1S2, OR2J3, OR51T1, OR5T1, OR6C3, PIK3R1, SRC, STAT1, STAT3, UBC, UBD, VARS1, VCAM1,
VN1R4, YWHAQ

Gene list: Human betaherpesvirus 6B G-protein coupled receptor (gene: U51)
